# non-canonical Wnt signaling pathway

Organism: Bos taurus
Source: Gene Ontology annotations
Aspect: biological process
Evidence codes: IBA biological aspect of ancestor; IEA electronic annotation; ISS sequence or structural similarity

A type of Wnt signaling pathway in which Wnt binding to its receptor on the surface of a target cell results in the by propagation of the molecular signals via effectors other than beta-catenin.

Genes annotated directly (4):
- FZD5 (frizzled class receptor 5): involved in, IBA; IEA
- FZD6 (frizzled class receptor 6): involved in, IBA; IEA
- MYOC (myocilin): involved in, ISS
- FZD7 (frizzled class receptor 7): involved in, IBA; IEA

Genes annotated directly: involved in, IBA (5):
FRZB, FZD8, FZD9, SFRP1, SFRP5

Genes annotated directly: involved in, IEA (4):
- DVL2 (dishevelled segment polarity protein 2)
- FZD10 (frizzled class receptor 10)
- RAC1 (Rac family small GTPase 1)
- WNT4 (Wnt family member 4)

Further genes annotated to more specific terms (5):
- DVL1 (dishevelled segment polarity protein 1)
- PRICKLE1 (prickle planar cell polarity protein 1)
- RYK (receptor like tyrosine kinase)
- VANGL2 (VANGL planar cell polarity protein 2)
- WNT5A (Wnt family member 5A)

Identifier: GO:0035567
Synonyms: beta-catenin-independent Wnt receptor signaling pathway; non-canonical Wnt receptor signaling pathway; non-canonical Wnt receptor signalling pathway; non-canonical Wnt-activated signaling pathway
Parent terms: is a Wnt signaling pathway
Child terms with annotated genes: Wnt signaling pathway, calcium modulating pathway (1); Wnt signaling pathway, planar cell polarity pathway (5)
